COX5B
Homo sapiens, Harmonizome dataset Pathway Commons Protein-Protein Interactions

cytochrome c oxidase subunit Vb. Cytochrome C oxidase (COX) is the terminal enzyme of the mitochondrial respiratory chain. It is a multi-subunit enzyme complex that couples the transfer of electrons from cytochrome c to molecular oxygen and contributes to a proton electrochemical gradient across the inner mitochondrial membrane. The complex consists of 13 mitochondrial- and nuclear-encoded subunits. The mitochondrially-encoded subunits perform the electron transfer and proton pumping activities. The functions of the nuclear-encoded subunits are unknown but they may play a role in the regulation and assembly of the complex. This gene encodes the nuclear-encoded subunit Vb of the human mitochondrial respiratory chain enzyme. [provided by RefSeq, Jul 2008] (NCBI Entrez Gene Database, 1329)

Link: http://www.ncbi.nlm.nih.gov/gene/1329
Set type: interacting protein
Association: protein-protein associations from low-throughput or high-throughput protein-protein interaction data
Measurement: association by data aggregation

Genes (246):
WDR41, GTSE1, GFAP, RPS27, CNTN1, COX6C, FBN2, SEC24B, RPL30, GCN1, TERF2, SERPINE1, SNAP25, NEFM, RAB1A, TUBB, HTT, PTBP3, TFCP2, SACK1D, SIRPA, PLP1, YWHAG, VAT1, BASP1,
BCL7C, YKT6, IPO5, MED30, MED8, RPS11, XPO5, HMGB1, GATAD2A, SRP19, MSANTD4, TPP1, COA5, RPS10, NDUFV1, SMARCB1, MAZ, HSP90AA1, RPRD1A, WDR48, TARDBP, CSE1L, CA4, TAF15, SEC16A,
PRC1, MAP7D2, GNAZ, HOXC8, THY1, MYH10, CFL1, RAN, GSTP1, RAC3, UBC, HNRNPA1, MKI67, PRPF31, CCDC59, ANXA2, ZMAT5, OPCML, GIPC1, H1-3, DNAJA2, UQCRH, LSM4, RPS7, ALDOC,
COX5A, LSM14A, IER3IP1, COX7C, TRIM23, RER1, MZT2B, PDCD7, RPS28, PLS3, DES, NDUFS3, MYL12A, PDCD6, DPYSL2, THOC2, HOXA9, SRI, SSBP1, PRPF19, LANCL1, DIRAS2, NEGR1, TUBA1A, MYL6,
SF3B5, TRIM33, MARCKS, LSM2, TF, NPTN, COX6A1, MARK2, DNAJC9, DAZAP1, UPF1, COX6B1, CELF2, HIKESHI, GPM6A, HMMR, TMED10, CTPS1, RAE1, HOXC9, RAB10, TXN, RPL38, UPF2, NELFCD,
CAD, VDAC3, LDHB, NDUFB9, CHAF1A, PRMT1, UQCRC1, SYP, CAMSAP3, VDAC1, TP53, CDC42, ARCN1, SEPTIN7, COX7A2, POLR2A, CLASP1, SMARCA5, ALYREF, KLF16, CLTC, XPO1, SLC6A1, ASF1A, NDUFA9,
AP3B1, SNRNP35, RPS4X, SLC25A12, SNRPA, SYT2, BCAS2, TNRC6C, STX1B, RBFOX2, COL1A1, UQCRC2, PRNP, BACH1, NRF1, ESS2, NDUFB10, CDC23, GNB2, EPB41, RCBTB1, CNOT12, HEY1, NTM, FIP1L1,
NDUFA13, TIMM44, NDUFS1, HOXB9, RPL35A, ANAPC10, NCOR1, NUP155, COX4I1, TNPO1, YIPF1, DLAT, TOPBP1, GNB1, MSX1, MID2, EPB41L3, RPS14, SNAP29, RAB23, GNAO1, STX1A, CYC1, TIA1, CNP,
ABL1, FLYWCH1, NDUFS5, GNL3L, TASOR2, ASH2L, NUP50, CDK2, CHCHD2, RABAC1, C1orf35, BET1, IHO1, RAB8B, CUL2, PPIL1, VDAC2, RPL11, CPSF6, TMPO, ACTR1A, DYNLL2, NACA, SNRPE, SEPTIN9,
SSRP1, AR, TRIP11, RPS19BP1, LENG1, STXBP1, TNPO2, SKA3, RAC1, ARL1, SNX3, MDM2, CYCS, FIS1, ARL8B, ZNF768, CD59, RNPC3, RBM39, CEP55, TUBA1C
